Organism: Rattus norvegicus
Source: miEAA, Cellular miRNAome Highly expressed mature

microRNAs (10):
rno-miR-22-3p, rno-miR-100-5p, rno-miR-10a-5p, rno-miR-92a-3p, rno-miR-143-3p, rno-miR-21-5p, rno-miR-127-3p, rno-let-7c-5p, rno-miR-222-3p, rno-miR-27a-3p

microRNA set: Highly expressed in Intestinal epithelial cell
